# AT4G26030 (part 2 of 3)

Organism: Arabidopsis thaliana
Source: AGRIS AtRegNet

DAP-seq targets, PMID 27203113, continued:
UVH3, AT1G51250, AT3G26820, AT3G21610, AT59, FBS1, BRL3, AT2G05640, AT3G50230, AT2G25650, AT5G44730, AT5G42655, EXPA14, ATHM2, ROPGEF6, CNX2, AT3G53330, AT1G18280, AT2G27710, EBS, SK1, AT1G54680, G2484-1, AT1G05370, AT5G58450,
AT2G40925, AT1G45231, AT4G29070, AT3G21805, AAO2, AT4G32140, AT5G26642, AT4G26480, GL2, AT4G18300, LBD11, AT1G58170, AT5G24060, AT3G61678, AT1G72590, DGL, AT2G20250, AT5G10525, TEL1, FdC1, GRP2B, AT3G29095, Sadhu4-2, AT1G49250, AT1G52211,
AAP4, BIM1, AT5G41265, AT4G03020, SUVH9, AT2G40700, RPL23AB, LBD15, AT4G08485, G3Pp5, AT1G20130, PME44, AT2G35080, ATL3, AT2G23720, NIK1, ATG18C, AT1G06340, AT4G35850, AT5G17380, AT4G04632, SRF5, SIAR1, AT3G24530, SKU5,
FANCM, AT5G44350, AT3G05990, AT3G10720, scpl10, AT4G03364, AT3G14960, MIR776, AT5G37330, LINC1, AT2G03950, AT5G54300, EMB2001, AT5G38790, AGP20, AT3G59340, AT2G22760, AT4G24750, AT5G09345, AT4G17520, AT2G06790, RLP21, XBAT33, AT5G51180, AT2G48160,
AT5G12910, AT1G80530, AT3G60080, ULT2, AT4G15970, EML1, AT4G00238, PH1, AT5G17820, AT5G28940, SYCO ARATH, AT4G30910, ABCB24, AT2G06380, AT4G30450, RAN4, AT4G05526, CRK36, AT1G57850, AT5G16090, AT5G29720, AT3G58660, AT4G13120, PAS2, AT1G06265,
AT2G24834, AT3G43573, AT4G36150, EMB2768, SESA4, AT1G65750, PMD2, AT5G52710, AT2G44040, MPK15, AT2G07570, LACS2, AT5G63180, AT5G64572, SCAMP5, AT1G36070, AT1G48430, YAB2, PP2-A7, AT4G05584, ANNAT3, PUP8, AT2G38250, AT2G12475, EMB3003,
AT4G06608, AT5G35631, AT2G32430, AT3G16850, AT3G27800, AT5G26830, BGAL12, AT1G78910, AT5G57120, ASP4, AT3G06410, PKP-ALPHA, AT2G28050, AT1G22040, AT4G34588, MSR2, IQD14, AT1G28640, AT5G37130, AT3G02430, PK1, AT3G42806, AT4G20190, AT2G17070, DIR1,
CMPG1, AT4G12740, AT1G20070, LBD2, AT5G27500, AT5G13181, AT4G30350, NF-YC8, ML1, UNE12, TCP10, KCS10, AT4G16563, CAB1, AT3G58450, AT3G42950, AT5G49465, AT1G49990, CRK38, AT5G46170, AT4G05582, AT1G20990, AT1G64150, LAC5, ASN1,
AT3G01710, AT3G59120, AT3G49720, AT4G39040, ANNAT4, AT1G06020, AT1G30945, AT3G02670, AT5G55855, AT5G63620, PBP1, CHX12, CDF2, AT5G37880, BEL10, AT1G61667, SPL2, AT2G22620, AT1G62370, AT5G46580, CEP3, GulLO3, AT5G43211, CAT2, COP9,
AT1G60400, AT5G28773, IBH1, PRPL28, AT5G18661, AT1G36095, AT3G16280, AT1G70570, AT2G47250, APK2B, ALDH3I1, AT3G05230, SBT5.4, THFS, AT3G21755, AT5G47250, AT4G24730, RAP2.6, AT3G22136, AT2G11170, AT1G02110, PHT1;7, AT5G11880, UMAMIT6, AT4G04420,
AT1G70050, AT3G21690, AT3G57460, FRS9, AT5G26620, AT5G56770, AT4G18815, AT1G68850, EMB2756, AT1G73655, HB23, AT4G10080, PMH2, AT3G23109, AT4G27620, AT2G35200, iqd9, AT2G36210, AT5G49060, MYB84, ERF104, AT5G28673, AT4G39200, HCT, AT5G43822,
GUN5, PGSIP4, AT5G08270, AT3G22183, AGP6, IMPA-7, LOV1, TBL33, AT5G40150, AT5G45920, AT3G59052, AT3G58900, FAS4, AT1G12230, MYB305, AT1G72270, AT1G52130, AT4G12700, AT2G44230, LON1, CER4, AT1G16770, AT3G07460, SDN1, AT3G29180,
NPSN13, AT5G21060, AT5G59480, AT3G48940, PFK5, RBL15, EMB1691, AT5G06550, GAUT14, AT5G14011, AT5G62370, AT4G04925, MIR399b, AT3G56360, AT3G57030, AT2G21100, AT1G30340, AT2G43420, SS4, AT3G43220, AT2G46810, AT1G33710, HB5, AT1G10180, AT5G28937,
AT4G17740, AT2G34750, AT3G05155, AT2G38370, AT3G60110, LOX6, CSLC6, AT2G35810, AT3G22620, AT1G28630, AT3G22070, AT1G67700, GCN2, VIP1, ckl7, LUL1, AT1G72230, AT5G12850, MEE15, MUG7, AT5G17795, AT1G20380, DEG13, AT2G27330, PUCHI,
AT4G08395, AT5G26220, AL2, AT5G60285, AT1G19000, AT5G40570, LOX1, AT4G08570, PDK1, CIPK8, DFR, GRF3, CYP96A14P, AT3G47040, AT3G01310, CHLI1, CYP96A15, DWF4, AT5G42567, AT1G61840, MIR395c, AT2G07300, AT3G57450, AT4G20840, AtSec20,
SPT, EMB2247, AT2G24650, AVA-P2, AT5G09480, AT3G30110, PYL4, SRT1, AT3G61947, AT1G36270, Cand1, AT3G11800, RL2, AT3G54150, AT3G46360, AT1G70860, DRL1, AT2G25980, CYP83B1, SLD1, MIRO1, NUDT20, AT4G30400, AAP8, AT2G34170,
ATSPS4F, AT5G60990, BRI1, AT4G13710, AT5G54100, AT1G49750, AT4G13615, AT2G13431, AT3G15300, AT1G05150, AT4G34670, AT5G67340, AT1G49560, AT3G02315, AT2G22890, AT1G77260, RCI2B, AT3G01350, AT1G07885, NIP1;2, AT1G33860, AT4G07452, AT2G10140, AT3G50190, bZIP3,
AT4G29310, AGL12, AT3G27770, SUS2, AT1G24330, AT2G26340, WRKY20, AT5G21940, AT4G13220, AT3G04930, PP2-B12, LCR49, UGT74D1, LP1, LST8-2, AT2G23400, AT3G30746, AT5G66230, AT3G52561, AT5G43530, AT2G46535, XRN4, AT1G67865, GRP18, CYCB1;4,
AT4G05018, AT2G07811, AT2G38480, AT3G25400, RRTF1, AXS2, AT4G04426, QRT2, EXPA15, XTH25, AT2G16760, AT5G16960, IBR5, VPS24.1, AT5G53590, AT3G54270, AT5G58090, AT3G42460, AT3G51660, AT4G10490, B ALPHA, AT3G08790, AT5G47130, MYB88, AT1G55525,
AT1G16350, AT2G37035, REM22, AT5G13410, ECP63, AT4G08740, AT4G23050, AT3G56880, AT3G29830, NAI1, AT5G46730, PEX7, AT2G28940, ERF12, GCS1, AT4G16850, AT1G52820, MYB116, SIS3, AT2G22380, AT1G71840, AT2G27260, AIG1, AT4G35240, ABCG31,
AT3G17290, AT5G48800, AT5G23710, AT1G48060, AT1G76400, AT4G24710, BUG22, AT5G61865, AT3G29260, ACA7, AT1G20880, AT1G29320, AT1G77122, CYP72A7, AT1G44970, BOP2, DPA4, DDI1, AT1G43290, AT2G47640, NRPB6A, AT1G68400, PME1, EXPA5, AT3G14100,
FAB1, AT4G06565, AT2G22425, AT1G05291, SGR9, RBP47A, AT5G42323, AT3G08490, CWLP, AT4G33540, AT4G11270, AT4G01735, AT3G03150, FUT4, HTR12, PDLP2, AT1G33880, AT4G16750, AT3G53490, AT1G06170, AT1G70600, AT2G20970, AT3G23160, AT3G18777, AT4G02465,
AT5G45310, AT3G49330, AT2G10160, AT5G40880, AT3G62160, PUB45, LPP3, AT4G36560, AT1G29220, NGA3, AT1G13730, MIR166f, AT4G04600, AT2G13970, AT5G38393, LSH2, GATA1, AT3G01570, AT5G54200, AT4G37250, AT3G62900, CAT4, cwINV4, AT4G35070, AT2G16880,
AT4G04525, AT3G50376, EIN3, AT1G55928, AGP26, AT1G06149, AT5G54520, RGL1, DPBF2, AT2G40070, AT1G62290, WRKY25, NIMIN-3, AT5G40000, AT2G22520, DAR4, AT2G43670, AT1G31440, AT4G29905, AT3G45095, AT1G62660, AT3G30582, WPP3, AT2G28690, AT5G20670,
AT3G52320, VAT1, AT3G47410, AT4G34550, AT1G48330, AT5G07685, 4CL3, AT3G05270, EMB2785, AT4G31660, AT5G50990, AT5G52330, AT1G66345, AT2G10540, AT1G53010, AT1G34042, AT2G38420, D6PK, RABA3, AT5G02890, AT4G19420, GTE8, ZFN1, AT5G50175, AT1G12380,
SPS3F, AT5G13070, AT5G41100, AT5G28550, PUP16, AT1G17620, AT3G18250, AT5G28165, AT3G58140, VLN5, AT2G05490, ASP1, AT1G11850, AT5G02240, AT3G52030, DML2, AT5G05282, AT2G27980, SQP1, HIT1, AT5G57610, GONST1, AT4G17718, AT1G09195, AT5G37120,
DBP1, CRT1, AT1G28650, AT5G18230, AT5G56975, ACBP5, AT2G41160, AT4G25690, AT1G74730, ERD9, COQ3, ATG12A, AT4G02100, COL4, ChiC, AT3G43940, AT1G35360, AT3G57380, BBX12, AT5G55320, AT3G20555, MAKR1, FED A, PSD3, AT3G11580,
AT1G18910, RGTA1, XIP1, AT5G57200, AT5G58920, MYB3R-5, AT2G34840, MIR169i, AT1G23230, AT1G04800, SDHAF2, ftsh3, DFB, AT5G01200, FDM2, AT5G58784, AT2G29679, AT5G22930, AT3G44800, AT2G27385, VOZ1, CYP83A1, AT3G59570, PAO4, AT4G18425,
AT1G79470, AT4G18335, AT1G76230, AT1G24657, AT1G77960, AT3G24360, AT5G45730, PRA1.B1, AT1G55210, AT1G46192, AT2G47440, ASHH3, EIF4A-2, AT5G13548, BGAL14, AT4G26170, GLP9, AT1G48390, ARGAH1, AT1G06070, CYP96A12, CYCB1;1, AT2G02050, AT3G13270, scpl22,
AT2G18520, CHX24, AT1G51645, AT2G26970, UPS5, SHS1, PCK2, ARR7, ATATH8, CDS2, GXMT1, AT4G29240, AT3G43230, LEC2, IAR4, AT3G27700, AT3G26430, AT4G36750, AT1G54550, AT2G15045, AT1G26640, AT1G20816, CYP71B14, CPSF160, AT1G64130,
PP5.2, AT3G24030, AT2G38260, SAC8, AT5G15120, AT4G39110, AT3G30213, AT2G35615, AT4G14300, AT5G48830, AT1G35180, PDIL1-1, PUB54, AT3G62336, iqd17, SK41, AT5G17160, AT2G11570, AT5G46080, AT5G50915, AT3G45260, AT5G57670, AT5G11340, AT2G27090, AT1G79970,
GAMMA CA2, AT1G62981, SWEET3, MED22B, TRXF1, AT2G13469, AT5G14160, ArRABA1h, RWP1, DGK6, AT4G25225, UMAMIT12, AT3G49051, AT5G62950, TTG1, ABCB22, AT1G72140, AT2G04925, AT4G22800, AT5G35918, POP4, AT1G76240, BZS1, AT5G19760, PAH1,
AT2G42190, AT4G17180, AT1G19170, VAMP714, TIC, WRKY48, AT1G26916, FRO8, bZIP4, AT1G27120, IMPA-5, AT5G17680, AT5G66370, AT5G47800, AT3G14240, AT2G24760, AtMT4a, RLK902, AT5G62260, ABCC12, AT2G31860, AT1G75460, AT2G03550, TLP7, AT5G51770,
AT2G04495, AT1G20110, CYP86B1, AT5G40910, EMB2656, AT3G18310, EMB25, AT4G08830, MIR418, AT1G22403, AT2G25720, AT3G48120, UMAMIT33, AT5G31845, GIF2, AT5G29635, IMPA-6, TAR1, AHBP-1B, EXGT-A3, AT4G28080, CAM5, AT2G19550, PHT1;6, AT3G45740,
AT3G59210, AT5G12323, LOG3, AT1G07080, AT1G73885, AT5G08680, AT3G25030, AT5G57410, MEKK1, AT3G09035, AT3G58670, AT5G63440, AT2G22750, NUB, AT2G18560, AT4G35030, NEDD1, RING1B, AT2G05801, AT2G31215, AT2G38680, AT3G18291, AT3G30510, AT1G71000, LTA2,
AT4G28300, ZCW7, AT5G13520, AT1G56390, LCV3, AT5G11460, AT5G01020, AT3G59480, AT1G49490, AT3G47342, AT1G17450, AT5G63410, AT3G27425, TT2, AT2G20030, AT5G50011, CPK18, EXO70A1, BETA-VPE, PAL2, BPM1, PRXQ, AT1G53100, AT2G40270, AT3G25715,
AT3G05560, CYP705A4, BGLU8, AT1G27420, DDB1A, AT3G54750, UNE7, OZF2, CB5-A, AT4G37850, GA2OX6, AT5G41670, AQI, AT5G49960, ACA8, AT5G49920, AT3G28310, AT1G64890, KAT5, RIC3, GLR2.1, AT3G54940, AT2G43580, MDH, AT5G07770,
AT5G52550, AT3G61390, AT3G58770, AT5G35756, EMB3114, HDG1, EMB175, AT3G15115, AT4G08136, AT2G44383, AT3G55870, AT2G06260, AT5G35180, PAD4, AT1G76880, AT1G28120, AT2G36724, EMB1080, AT1G10530, FBS4, MIR863, AT3G18360, CDF1, EMB3127, AT4G14165,
AT1G48145, SNOR108, AT2G38390, AT2G43340, AT4G31440, AT3G43005, XTR6, AT4G02110, AT5G23890, ATCSLB05, AT1G73380, CMT3, AT5G20390, PCR11, AT3G45380, AT4G38020, ENODL9, AT5G54095, AT1G05450, AT4G11690, AT1G60180, AT1G76250, AT4G24130, XTH29, MYB82,
WRI4, AT1G42520, AT3G56930, AT4G25040, AT3G03550, VPS60.1, ARPC3, AT1G51440, AT3G49140, RAP2.11, AT2G27720, AT1G74130, ABCG12, AT5G34780, AT3G25810, AT3G24700, FAP3, SEH, DWA1, AT2G22510, ARO4, AT1G54540, Fes1C, GLDP2, APD4,
AT1G45150, AT2G24620, SEC6, AT5G50330, LUG, YAO, LBD21, ARR11, AT2G36350, AT5G10190, AT1G31490, AT2G27160, CYP96A8, AT1G21680, AT3G14200, AT5G28280, AT1G67790, ERD2B, AT2G42360, AT3G05640, PD1, M17, AT2G32910, AT1G78400, AT5G37030,
AT5G56200, AT3G45090, GulLO5, XBAT31, LCR4, AT1G42718, LUP5, SGR5, YLS7, UAP56a, AT2G21640, AT3G05460, AT1G03040, TPPJ, XF1, AT5G08090, AT3G49645, AT4G31200, AT1G06100, GPX8, AT1G03515, AT4G24290, AT5G23490, HSL1, AT4G00955,
HSFA1D, AT4G31360, AT5G45740, AT5G58420, AT3G56200, ETR2, AT1G31319, AT1G80360, AT5G35069, AT2G15870, AT5G35860, PP2-A13, AT3G31023, AT3G02900, PUM22, TLP18.3, LOG1, NUP1, AT5G19970, AT2G45870, AT1G47405, SOT17, AT5G62576, AT5G28790, ESE3,
AST91, AT2G30630, AT5G62290, LDL3, AT4G08850, AT4G17390, AT4G17810, AT2G46060, UBQ9, GG1, AT5G28885, CNX5, AT1G65090, G-TMT, AT1G33230, B160, KCS4, AT3G12510, WIH1, AT3G14880, AT5G35111, AT1G60590, AT2G17760, LTPG1, AT1G78420,
TOC132, AT3G61200, AT2G34670, AVA-P4, mSFC1, AT4G02200, AT2G14690, HSP93-III, AT4G08028, BCAT4, AT1G68650, AT4G01290, AT4G37620, EMB1025, AT4G20040, AT2G23910, ARL2, AT5G45200, AT1G55365, AT3G10030, WRKY65, PR1, AT3G23300, AT5G24820, AT1G58037,
CW14, KCS19, CHX15, ARSK1, PIP1;5, AT4G30970, AT2G04740, AT1G22330, AT1G68350, IAA19, AT1G43920, RLP11, AT5G07810, PRK, AT1G28280, TBL38, AT1G19690, HIRA, AT3G42050, ABCF1, AT5G07310, AT5G51880, CPD, emb1688, GC1,
AGL26, AT1G03960, SUP, FU, AT1G19130, AT2G38304, AT2G39170, BGLU31, AT1G52200, RLP4, CYP86A4, AT4G09150, MYB69, SWI2, EMB1674, AT5G40700, NAC2, AT5G33402, AT2G33509, FH4, AT2G22805, AT5G10420, AT1G13130, STP1, AT4G27640,
AT4G19360, EMB2773, AT2G38800, AT1G28240, AT4G08960, PUB13, GPT1, AT3G42174, AT3G19910, AT4G20390, PEN3, APX5, AT2G19750, AT1G31983, AT4G16410, AT1G05950, GAPC2, AT1G24530, PECT1, ABCA2, AT1G03350, AT5G32450, AT5G26190, AT1G62350, TKPR2,
AT5G53050, AT5G25050, BZIP25, AT3G48180, DPB2, AT3G49790, AT2G26730, AT4G31760, AT5G62460, AT1G37801, DRM2, TIP4;1, AT1G49650, QWRF4, AT2G28060, IMPA-2, AT5G05320, GPX2, CYP71B38, MYB120, RNEE/G, AT3G30737, RAP2.7, PDLP1, AT3G21590,
AT1G01640, TGA4, SPH1, MYB31, TOC120, AT5G44520, CRF4, AT4G21950, RPB5D, AT1G24290, ARFA1F, AT1G69150, AT4G19970, AT1G20240, PRA1.G2, AT2G16800, VIP5, ORC5, AT3G18350, AT3G47090, YLS5, UBC6, AT2G46420, AT5G15880, MYB67,
AT5G44500, LAG1, AT2G26800, AT4G02733, CAK4, AT1G15260, NIP7;1, YSL3, GUN1, AT1G70782, AT5G66840, AT2G01820, AT5G58620, AT1G74240, SAUR21, AT4G20880, AT4G28480, AT5G37381, AT5G59900, AT4G18570, SVB, ATK2, AT1G04660, AT1G50140, AT5G62210,
AT5G52901, ERA1, MSRB6, AT5G65220, SK4, KDR, AT3G13350, AT3G28900, AT1G08590, AT3G60760, AT1G21610, AT3G19070, AT1G47830, IQD26, MET1, AT1G61240, AT5G44418, UVR8, ARF1, AAE15, AT5G59050, AT1G28610, NIR1, AT3G46610, LCV1,
AT3G24460, EIF2, AT4G33720, AT4G13263, AT1G73240, RARE1, AT3G52230, IQD7, MYB118, AT1G28815, FTSH1, AT3G08885, AT3G44093, AT5G26673, AT1G25570, AT5G67385, CYP721A1, CPL3, AT4G37710, AT3G15220, FDM5, OXS2, BPC5, AT3G29032, AT3G52690,
AT1G64910, AT2G37480, HEXO3, AT4G32460, AT4G24790, AT1G71200, AT1G75530, GA2OX4, LAC17, AT4G22770, AT4G16450, AT1G56670, AT4G11030, NAT12, RHA1, AT2G15730, AT5G65130, cPT9, AT1G33970, AT1G18900, AT2G05635, AT1G12080, AT4G05091, OCT4, AT1G69990,
AT2G14090, KLCR3, AT3G26770, AT1G66930, AT5G46450, AT1G43171, AT4G07932, AT1G12330, AT3G28220, AT4G38950, AT2G03740, VFB3, AT1G35186, PLDP1, AT1G35200, AT5G37145, PTAC18, RCD1, AT5G53930, AT4G29580, AT3G11870, AT3G45760, AT4G03410, NRS/ER, AT3G60960,
AT2G21200, HEN4, ALF5, AT2G29600, AT3G43320, PP2-B15, AT3G46650, PI-4KBETA1, KOR2, SUVR4, AT2G15910, PCME, ABCB17, AT3G43880, IMPA-9, HSK, AT1G72190, CYP51G2, MAMI, MYB54, AT4G29700, AT5G35926, AT2G23440, AT4G33230, AT1G72430,
SK20, AT4G18630, AT1G66510, AT5G23240, ABCG11, PR4, AT4G34750, AT2G27460, AT5G58530, SERK2, QRT3, AT1G53780, AT1G26330, AT3G03680, AT4G25030, INO80, AT1G42120, PUR2, WOX1, AT3G02640, AT3G10845, AT3G45710, AT5G17210, AT2G13470, AT5G28545,
AT5G66950, VIN3, AT5G16520, EXO70F1, AT2G43160, AARE, AT3G05670, FAR4, GEA6, AT2G37680, AT5G19900, AT2G23690, AT1G22067, AT3G22121, DECOY, AT5G54067, SCL30, AT1G07280, AT5G24880, AT5G35738, AT3G60090, AT4G10300, AT5G28845, AT5G03440, RLP45,
FRS4, AT4G08035, AT3G58250, AT2G41820, AT1G63550, AT2G26750, AT4G03340, AT4G39780, EXPA19, AT1G44790, AT1G77620, CINV1, AT1G23850, SAL1, AT1G51340, PUP3, MIR778, AT1G47705, RHA2B, AT4G29950, AT2G37930, AT3G50120, GIK, UGT74B1, LACS4,
ABCA8, AT2G10970, AT3G46540, AT5G13260, AT5G44720, AT1G65150, PDF1.2b, AT1G61000, AT5G32875, AT2G16660, AT2G39445, CWINV5, AT1G13820, IWS1, AT3G14830, AT4G32160, UBA 2, VAB2, NAD-ME1, AT3G03030, AT3G28611, AT1G75360, AT1G18871, XBAT35, SEC,
AT2G03955, SYP132, GGT3, AT5G42010, AT3G15870, MED21, AT5G35100, MRH1, AT5G45240, AT1G58040, ESP4, AT5G28250, AT1G35333, AGP19, bZIP2, AT3G18280, AT1G01930, AT2G31370, AT5G60940, AT4G12200, AT1G20550, AT3G47200, PBL1, AT4G09860, AVP1,
AT5G02850, AT5G48550, AT2G46300, TRM28, AT3G60340, AT2G19385, BZIP27, ECT6, EXPB1, AT2G23450, ARV2, AT3G17640, AT3G22600, AT5G23510, MYB70, ROPGEF3, AT4G11393, AT5G43100, AT5G51630, AT2G34250, DEG7, AT1G14710, AT5G58300, AT4G04410, AT5G24680,
UBC5, AT1G64650, AT1G60480, AT1G80120, TBL41, TMO6, AT3G56590, AT5G42220, AT1G77855, NAC015, CYP714A2, AT3G58330, emb2735, AT4G10810, AT4G12870, ABCG32, AT3G59415, ABCB2, AT1G64625, AT2G15042, AT3G51930, AT1G10390, AT3G28350, AT5G32440, AT5G01849,
AT3G27965, AT1G13370, AT5G64710, ALPHA-SNAP2, GATL7, NAC080, HB17, AT1G47655, AT1G50720, AT1G34160, AT3G46960, AT5G02910, AT5G35560, AT1G31390, AT1G30630, IPT2, FTM1, AT5G29056, AT2G47500, ICK3, AT3G44830, AT1G72130, AT4G17900, GER1, AT3G23020,
AT2G18196, BOB1, AT3G61490, AT1G34220, AT1G56300, AT1G35663, GOX2, AT2G35290, AT1G14170, AT5G27845, AT1G23120, AT3G13760, AT2G28970, AT3G47590, ERF1-2, BZO1, NAC088, AT2G16690, AT2G23270, TRA2, AT1G26921, AT1G20310, AT4G34920, MYB30, AT4G26390,
SPP, AT4G13215, ELF5A-1, AT5G37476, AT1G34418, CIB1, AT5G05310, ECA3, PMDH1, AT5G43190, IQD3, AT3G50210, LTP2, AT3G49210, AT3G42400, AT2G46050, AT2G29910, AT1G16310, AT3G50280, AT5G36920, SERAT2;2, AT2G29070, PIP2E, AT4G01280, TRM33,
AT4G24700, ELF9, AT4G02760, TPR14, AT3G51150, AO1, AT5G61290, AT5G28200, ALB3, AT3G11390, AT3G43825, MIF1, AT5G23550, AT3G55735, AT5G65170, AT3G48630, AT3G06200, AT1G80000, PUB12, AT2G15750, AT2G25687, WOX4, PRR5, AT5G23750, SAHH2,
OCT3, AT3G43291, bZIP42, AT5G49540, AT5G23110, AT1G15140, BLH8, ELI3-1, RRP41, RPT2a, AT1G43820, STOP1, LBD13, SUC1, PERK6, AT3G51990, AT5G41491, AT5G51105, AT1G38140, AT3G48020, AT3G53220, LAX3, BUB3.2, CIPK1, AT3G20898,
FBA8, AT4G14548, AT4G20310, AT1G33080, NMT2, AT5G19370, CCD1, AT1G42700, AT2G27680, CORI3, AT1G03710, AT2G02170, AT1G50050, BPC3, NUDX13, AT5G49140, RTFL14, STY8, KCS6, AT5G59230, SPCH, AT4G14000, AT5G53588, AT3G42390, RAP74,
AT4G04270, AT2G04400, NSP2, AT3G15250, AT2G12000, AT5G26020, TCP4, AT3G11230, PDCB3, AT2G16750, AT3G32425, AT5G11650, AT2G07530, AT5G51670, AT2G27180, AT4G12432, ATPXG2, AT3G57620, PAO3, AT2G22795, ILL3, AGL92, AT3G30712, AT3G45490, UGT73B4,
AT5G38830, AT1G19880, AT3G58430, AT1G27220, AT1G34575, AGO10, AT1G11608, AT3G30710, AT1G16790, SAR1, AT5G13980, PI4K GAMMA 1, ATSK12, RbcX2, GT13, ESP, AT3G23960, AT1G35146, PEPR1, SCRL16, ESP1, AT2G02550, AT5G10960, AT2G32710, AT4G01870,
ftsh4, AT1G64185, CASP2, AT4G38690, PIS1, AT5G51890, RD21A, AT5G37710, POLGAMMA1, AT5G54661, AT4G13200, AT2G42670, AT5G47490, ABCG34, RDUF2, XRN3, CHX2, AT1G71950, ESL1, AT1G62480, AT1G60330, AT5G49690, Hsp89.1, ERL2, AT3G04010,
AT1G01570, AT3G45190, AT5G56610, AT1G15270, GSTU21, AT2G26720, AT2G33360, AT4G35905, AT1G78560, TPP, AT2G40450, AT3G18210, AT1G29380, MYB78, AT1G18720, IMS1, AT5G64540, UCC3, PAP14, AT5G42910, AT2G19100, AT2G32600, AT5G22970, AT4G16670, AT1G06002,
NIP2;1, AT5G24200, AAE7, AT5G64030, WRKY60, AT2G18600, AT5G49440, RFC2, AT5G50012, AT2G30660, EGL3, ARLA1C, emb1441, AT2G07520, IP5PII, LHT1, EHD1, AT5G41390, AT1G03520, AT2G10480, AT1G10150, AT3G06545, ZW2, AT1G11112, FWA,
AT1G23240, AT5G65660, OTLD1, GIS, GA20OX3, AT1G78110, DET1, NUDT6, AT1G77682, AT3G52460, AT4G06646, AT5G24710, AT3G22540, AT1G16500, AT4G02850, JAZ10, AT1G27330, AGD2, AT1G34320, VCS, AT2G28400, scpl28, PANC, AT2G46040, AT1G48570,
AT1G04778, AT3G50337, MYB52, AT5G61560, PP2-A11, AT1G17960, IAR3, AT5G31821, LTP3, AT4G21323, ARF19, AT4G08630, TCTP, AT2G23200, AT5G07950, AT1G24010, AT3G11320, AT4G17990, AT1G10747, AT3G51370, AT5G50115, AT2G42900, EMB1135, AT2G05410, AT5G28515,
bZIP48, AT4G14620, COX15, AHP3, AT1G07730, RABA1f, AT2G28870, FLA20, AT4G31398, AT1G21540, AT4G18725, At1g78690p, KAN, AT2G35030, AT1G01490, AT4G22030, MAP65-1, CCR4, AT1G66480, AT3G29152, BCAT-1, AGP31, TUB2, AT3G62650, GH3.4,
GME, AT1G30180, AT4G31875, TGG1, PMH1, AT1G32650, AT3G14710, AT3G61160, AT5G38700, MBD02, CRT1b, AGAL2, AT5G39205, AT3G52470, PIP5K1, ALDH3H1, AT5G59470, TBL11, AT5G10460, AT1G43910, AT2G45161, AT1G36630, AT1G01800, EXT3, AFH1,
AT4G08310, AT1G80140, AT2G40580, AT4G01760, AT5G25960, AT4G24910, TPS7, HST, AT3G08890, AT3G52700, BIM3, AT4G15240, RABA6a, AT3G07290, AT5G45116, AT1G55000, CTEXP, AT2G12630, AT3G27870, AT3G51180, BZIP17, AT4G39130, AT5G67510, AT5G30762, AT4G25070,
CYCJ18, AT5G35960, AT5G66250, FAD2, AT5G31838, AT4G09670, AT1G26900, MEF20, AT1G42320, AT1G48325, MYB64, AT5G27430, AT5G39600, TOP1ALPHA, TO1, AT3G53170, AT1G26218, AT1G45035, AT2G28080, TOC75-IV, GGPS6, AT4G12520, AT1G16830, HAI1, AT3G29755,
AT1G51802, AT1G68490, AT5G11640, ZFP3, AT1G19470, BRC1, MEE16, IDD2, AT4G23840, AT1G51990, WIN1, AT5G20580, PHR1, AT1G20950, AT2G02690, AT3G53810, ZFP7, THI2.2, AT5G25230, AT4G39530, AT3G49480, CLC2, AT4G07496, AT1G03620, AT3G30570,
AT4G23490, ARA-2, RBP1, PRN, CPN20, WAKL10, AT1G59780, AT3G33494, AT1G23910, AT1G56145, AT2G18480, AT3G43830, NAC058, AT2G42220, AAT, ROP2, SBP2, RCK, AT1G65570, AT1G78730, AT2G20400, AT1G61542, TTN7, SK 11, AT1G61670,
AT3G44765, NF-YC9, AT2G09830, ZIM, AT4G00530, AT4G28290, AT2G27740, ACR7, EXPA17, ZCF61, ATAUX2-11, AT5G05280, AT1G02420, AT2G03920, AT3G45120, AT5G49210, GCD1, AT1G72460, AT1G71015, AT1G36078, AT4G08092, AT2G04930, AT5G17630, AT1G77800, MSL3,
RBOH F, SESA1, AT3G49440, PnsB3, BGAL10, PIP5K2, F8H, AT4G27100, AT1G51320, PLC9, AT1G26740, AtIPCS1, AT1G32730, PIE1, AT1G01450, EX2, CASP5, AT5G19960, AT5G58900, CHX3, HDG7, AT2G29040, RLP14, AT3G28980, AT2G37690,
UBC35, AT5G64820, AT3G20390, CAD5, RAC10, AT5G53770, AT1G42440, AT1G49938, AILP1, GIP2, AT4G08094, AT1G28590, WRKY10, AT5G57950, AT5G61340, RER1B, AT1G14940, AT2G12460, AT3G52100, AT3G28370, AT4G29690, AT2G06090, AT1G70518, AT1G15200, FACE2,
PUB49, LAC16, AT4G07945, AT1G34250, AT1G27200, AT4G14470, AT3G24180, ATCSLC08, AT5G53360, AT2G13690, AT4G15120, AT1G77992, SCPL51, AT5G47818, LST8-1, KCS16, AT4G21890, AT5G25270, KT1, CAO, AT1G64628, AT1G54850, WAVH1, AT4G36770, ARI6,
MGP2, AT3G27450, AT2G28460, AT1G43200, AT5G26622, CAD9, AT5G56070, ATS3, ABI3, AT1G67910, AT1G14090, CYP86A8, AT1G79170, KPHMT1, AT4G33960, AT3G10680, CGLD27, AT1G66020, DIC2, AT3G61680, RLP27, AT4G28405, AT1G32172, OMR1, AT4G37295,
PXN, AT3G43990, AT3G42550, PGDH, MCM6, AT5G51510, ATMS1, AT5G35450, AT5G22310, GulLO6, sks16, AT1G70900, AT5G53540, TRX5, AT4G34760, CRK21, AT1G04171, PROPEP3, AT5G28463, CEF, ACT7, AT4G26210, AT1G67180, ORC4, AT5G57790,
AT5G39770, AT1G76070, SAL2, AT2G32295, AT2G29710, AT2G20320, AT3G51540, MYB25, AT2G21720, AT4G26410, AT1G05710, AT3G24506, ATL2, AT4G13455, AT5G28760, EXPA16, OBP2, AT5G46160, AT5G57391, AT2G12462, AT5G63270, AT4G36808, AT4G10370, AT3G28685, LEC1,
AT1G65870, AT5G27950, HMA1, ATPI4K ALPHA, AT2G33650, NRPB5, AT3G05390, PUB43, ROC3, AT1G10100, AT3G15180, AT5G02830, AT5G08480, AT4G26055, AT3G14510, RPM1, COBL2, SADHU1-2, CYP82C4, NAT7, AT5G10160, CSLE1, RS40, VAR1, AT3G24600,
AT4G00070, QKY, ABCB1, BAC2, LOG7, MP, NAC012, AT4G17100, LAC11, AT4G22785, AT3G62735, AT3G01660, AT4G08140, LZF1, SNX2a, ATMDAR2, AT5G65030, AT3G01450, AT4G07460, AT5G04250, AT4G05633, AT1G63835, BCDH BETA1, AT1G24360, AT1G08800,
AT1G78095, PTAC15, AT4G01245, AT1G30820, AT5G03775, AT4G18650, ACA2, IKU1, AGL20, SP1L3, AT1G68670, ROPGEF14, AT5G48530, AT3G20030, HIPL2, CDPK6, MSS1, AT2G12557, PROPEP4, PP7, RP1, WNK4, AT2G01580, AT3G14475, AT1G31130,
KCS8, AT5G38895, AT2G03460, BBX14, AT5G32103, AT5G06750, NHX1, AT3G21310, AT2G30480, AT4G23770, CNGC18, UGT87A2, YLS2, AT2G17043, AT4G19160, ADS4, AT2G24280, SPS1F, AT1G01115, NG1, CSY5, STY1, DMP7, REME1, AT3G42713,
AT5G60310, AT1G72210, SYP125, RVE8, AT1G72160, FAB1B, AT5G22270, AT5G09630, ERF2, AT1G52650, AT4G35080, AT5G16200, AT1G28820, CIP111, AT3G29310, RHA1A, AT1G12070, AT4G21213, AT5G55560, AT1G14688, AT2G26620, AT2G03140, AT3G54930, AT5G22620, AT1G69430,
ZIFL2, AT3G22845, MYB42, FLA11, AT1G35513, RLP15, AT5G60050, ADT4, AT5G39493, AT3G57570, AT1G66460, AT2G21570, MEE57, AT3G59110, AT5G40400, CSP41A, AT3G62097, MYB4, AT1G68260, AT4G11990, AT2G43990, AT4G13590, AT5G24600, XT2, AT1G53430,
AT3G11640, CYP81D6, ANT1, AT4G31115, SYN3, BES1, AT5G23870, AT5G26990, AT1G35735, AT2G15280, MLO11, AT4G03740, AT1G70740, GH9C3, AT2G44240, AT5G10740, AT5G06610, CCR2, AT1G11240, CYCD3;1, AT5G42410, PFT1, RHL41, AT1G48100, AT5G08320,
WRKY31, MYB63, AOX2, AT3G57100, AT4G17000, AT1G30260, AT4G11175, ABCD1, AT5G41620, AT3G44100, FKBP13, AT5G16730, NF-YC4, GH9C2, BGAL8, AT1G56480, EXPA10, AT2G44250, AT3G51570, STP12, AT1G30130, AT3G57680, AT2G44130, UGP1, AT2G16190,
RPA1A, AT1G32740, GPAT2, MPK17, AT1G16510, AT2G33850, LRX3, AT5G40810, CNGC16, AT5G39995, AT3G25610, BET9, AT2G38025, SAUR9, AT2G35330, AZG2, AT3G42656, BXL3, J20, JAG, bZIP6, AT4G33865, AT1G55140, AT4G06477, AT4G27870,
CGA1, MPK1, AT3G43730, SHM1, AT3G50665, JOSL, AT5G11850, AT5G52750, AT3G20850, AT3G47080, AT3G09010, AT3G10282, G6PD3, GONST4, RD19, AT3G49190, LGT8, AT3G12900, AT4G38030, AT3G03773, AT1G72100, AT3G03790, AT2G07210, AT3G10810, AT3G51720,
TPL, AT1G34640, AT3G62590, AT3G61560, AT2G31610, AT3G60210, AT4G07780, ACBP1, AT3G33131, MOT1, AT3G30740, AT3G53940, CYCD3;3, AT2G25450, ftsh7, RPN5B, AT1G22170, AT2G43700, AT3G52302, AT3G19990, ACC2, AT1G58390, AT1G73230, AT1G67820, AT1G20290,
RH39, AT3G25014, emb1211, CARA, AT1G27100, AT3G06665, AT1G56720, AT4G31150, AT3G14480, AT4G00390, PPX2, SRS2, AT5G37620, AT5G16340, AT1G02460, AT3G30410, AT3G24480, AT3G04020, AT1G52320, AT5G27967, SAG20, CLA1, AT1G62085, CYSC1, AT2G14950,
AT5G48740, AT4G07790, AT2G14700, TED3, AT1G16290, AT4G19130, AT2G15760, RNR2B, MAP2B, AT5G12940, PSAT, MIR2111a, THA1, AT1G23710, NOV, AT2G19780, AT3G51940, PUR ALPHA-1, AT3G27473, LOX2, GDU6, NF-YC3, AT2G24310, AT5G24000, AT3G18410,
AT1G46552, AT1G13480, DHDPS1, AT2G19210, AT5G14150, AT2G21430, AT3G44220, GL22, AT1G06270, NF-YC1, ENO1, AT2G44735, CHX14, AT2G36980, AT5G55350, PREP1, AT2G40250, RBL, FBH2, AT2G15580, AT5G26290, AT4G16444, AT5G04310, AT2G21725, bZIP19,
AT5G07020, AT1G33010, AT5G56865, NDL2, AT4G12380, AT4G34215, PS1, AT4G13530, ICU2, BBX21, AT5G49840, AT3G30280, AT1G68470, AT1G70400, STH, AT4G02830, AIG2, ACLA-2, AT1G04970, AT1G11360, FdC2, AT1G69060, AT5G52390, ATU2AF35A, AT2G27285,
PYL10, AT1G31050, HSFA6B, MIR169m, AT2G32160, AT2G17960, AT1G33320, PTB2, AT3G17680, PG2, AT4G14200, LAC1, MSL9, AT1G76370, CHR5, AT3G49650, AT1G47410, AT1G58242, AT5G11412, AT5G57040, CYCA3;2, AT5G17000, AT1G26590, AT3G08570, AT1G18700,
RR24, CRK37, AT1G72410, AT3G11150, ULT1, NRT1.7, AT4G12640, AT5G41992, MPK19, AT5G63135, AT3G02810, FLN1, LCR12, AT5G19720, AT4G17915, UMAMIT32, AT1G43070, AT4G38050, AT3G12970, AT-HF, CPK23, AT1G75261, AT5G42510, AGP21, AT5G53730,
AT4G34412, AT2G23900, AT1G44224, AT4G25090, SDR2, AT1G56660, ABI4, WAKL1, AT1G10745, XI-I, AT3G24120, AT1G31920, VTC5, CCD8, AT3G32043, NTRA, AT5G28570, AT5G67020, emb2742, MEE20, YSL7, PKP-BETA1, AT2G11670, AT1G17080, AT5G45640,
AT5G18430, AT1G04300, AGL17, AT5G13760, PTF1, TBL2, AT4G09880, AT1G15825, AT1G20657, SLK1, AT5G04270, AT1G20720, AT2G26940, ELI3-2, IPT6, AT4G32640, AT5G54420, AT1G43300, AT5G35320, NAC001, AT5G65533, AGO1, AT1G53060, AT5G03905, LD,
AT1G58410, TCP9, LBD16, HYD1, EMB2763, AT3G27100, HB21, AT1G72760, EDA40, AT1G75891, AT1G24140, AT4G11985, AT3G51265, AT2G08986, AT2G28130, AT3G05165, AT5G28560, AT1G73180, AT1G54320, AT4G27740, AT5G38680, CLPS3, AT5G56840, SS2, AT5G66120,
AAE16, AT3G42450, GPK1, AT4G14415, CVL1, AT1G26771, AT5G22890, KUP11, AT4G32970, FAH1, AT2G20921, AT1G35640, AT5G26300, TEL2, AT2G14255, AT3G44330, UMAMIT37, AT1G63490, AGL41, CIPK18, AT4G08910, PA2, AT5G11700, AT5G41690, AT5G57060,
AT4G13470, POK2, GDH1, AT5G14720, AT5G03705, 4CL5, AT1G01710, AT2G11600, BGAL7, AT2G13175, AT4G29260, AT4G32800, AT5G40590, ARF16, AT3G42440, AT1G66130, PFD5, AT2G11168, GH9B11, AT2G12110, AT5G46650, AT1G30473, KEG, AT5G48110, AT5G44060,
HAG1, AT3G30160, AT1G45140, AT3G43240, AT4G29970, AT3G19085, CLPP4, AT3G29760, AT3G55230, AT1G74580, AT5G19590, AT3G58730, AT5G26960, ARA7, EDA36, AT1G47970, AT2G14835, AL6, AT3G28440, AT1G76770, AT5G66180, HISN6B, GFA2, AT5G17760, RPL5B,
AT5G67430, AT5G33421, AT5G56350, AT1G26500, AT5G18920, AMT1;4, GILP, CAF2, CRK1, AT5G24790, AT3G42190, AT3G43526, AGP11, AT3G13020, AT3G16330, AT4G10510, ACAT2, ASL1, AT3G61810, AT1G12411, TTN1, OXA1, AT1G19450, AT1G78550, AT4G10990
